Organism: Caenorhabditis elegans
Source: WormEnrichr library Phenotypes WormBase 2018
Set type: genes associated with a phenotype

Genes (23):
egl-13 sdc-1 egl-2 egl-1 egl-26 unc-59 egl-24 paqr-2 lin-29 egl-38 unc-53 egl-36 unc-54 unc-85 egl-5 egl-17 egl-30 egl-33 egl-23 lin-7 unc-86 egl-31 egl-15

Set: egg laying phentolamine resistant WBPhenotype:0001341
